# DNA biosynthetic process

Organism: Sus scrofa
Source: Gene Ontology annotations
Aspect: biological process
Evidence codes: IEA electronic annotation

The biosynthetic process resulting in the formation of DNA.

Genes annotated directly: involved in, IEA (151):
A0A5G2RFW3 LIG3 A0A5G2QRR1 A0A5G2QH26 A0A8W4FIY6 A0A8W4FD71 A0A8W4FEB8 A0A5G2QW00 A0A286ZRE0 A0A5G2RF97 A0A5G2QXT9 A0A5G2R5W2 POLD1 POLB A0A5G2RKI7 A0A5G2R350 A0A8W4FJC3 A0A8W4FKW2 A0A5G2QGT0 A0A5G2QQL0 A0A5G2QYL1 REV1 A0A5G2QKQ6 A0A8W4FND5 A0A8W4FCE3
A0A5G2R3D3 A0A8W4F7Y8 A0A5G2R6T8 A0A8W4FPM8 A0A5G2QES8 A0A8W4FIW5 A0A8W4FGW0 A0A8W4F805 A0A8W4F9H2 A0A5G2R6Z9 A0A5G2RLT5 A0A8D1EXQ9 A0A5G2RH70 A0A5G2R1Q6 A0A5G2R2Q6 POLD2 A0A5G2R4Q3 A0A5G2QNC9 A0A8W4FC41 A0A8W4FEX9 A0A5G2QQ32 A0A5G2Q8W9 A0A8D0TMC6 A0A287AFM3 A0A5G2QUW0
A0A5G2R009 A0A8W4FR79 A0A5G2RB03 A0A8W4FKT9 A0A5G2Q8M2 A0A5G2QBF5 A0A5G2QI76 A0A5G2RN55 A0A5G2RBF5 A0A8W4FNM3 A0A5G2RBJ7 LIG1 A0A5G2QDF7 A0A5G2QN05 A0A5G2RLG7 A0A8W4FKL6 A0A8W4FDC4 A0A8W4FGJ4 A0A5G2QNB1 A0A5G2QNG2 POLG2 A0A5G2QZJ7 A0A5G2QLI8 A0A8W4FD24 A0A5G2R0S8
A0A5G2QUM5 A0A8W4F853 REV3L A0A8W4F8C8 A0A287BLG7 A0A5G2RAC5 A0A287A798 A0A8W4FCA6 A0A5G2Q8Q7 A0A8W4FJX2 A0A8W4FCI1 A0A5G2R1T9 A0A8W4FEX5 POLK A0A8W4FLV3 POLM TERT A0A5G2RM13 A0A5G2Q8T6 A0A5G2R626 A0A5G2QFW4 A0A5G2QXQ4 A0A5G2R364 A0A5G2R895 A0A8W4FKK6
A0A5G2QMT4 A0A8W4FIT4 A0A8W4FA51 A0A5G2QZG6 A0A5G2QWM1 A0A287A0G8 A0A8W4FJA8 A0A5G2RG92 A0A5G2QY93 A0A5G2R6E3 A0A5G2QXR6 A0A5G2RDI1 F8S321 A0A5G2Q7N4 POLD3 A0A8W4FBV6 A0A8W4FMW3 A0A5G2QHU8 A0A8W4FJ76 A0A5G2R4Q9 DNTT A0A5G2QNM1 A0A5G2QQW9 A0A8W4FPX5 A0A5G2QTW4
A0A5G2RA61 A0A8W4FAI1 A0A5G2QSJ9 A0A286ZY75 A0A5G2QFP6 A0A5G2QNP1 A0A8W4FPK4 LIG4 A0A5G2RC19 A0A5G2R707 A0A8W4FET2 A0A5G2RDC0 POLL A0A5G2QCQ1 A0A5G2QQR4 POLG A0A5G2R9K1 A0A5G2RKG6 A0A5G2Q7G9 A0A5G2R9L0 A0A5G2QUX1 A0A8W4FHS6 A0A5G2QAV7 A0A8W4FFF9 A0A8W4FNX0
A0A5G2QFD3

Further genes annotated to more specific terms (48):
A0A5G2QZP3, A0A8D2BY88, A0A8W4F847, A0A8W4FG91, A0A8W4FKB9, A0A8W4FM17, A0A8W4FQI4, A0A8W4FR61, A0A8W4FRK0, ACD, CDKN2D, DKC1, DTL, FAAP20, GAR1, HMBOX1, HROB, MAD2L2, NOP10, PCLAF, PCNA, POLA1, POLD4, POLDIP2, POLE,
POLE2, POLH, POLI, POLN, POLQ, POT1, PRIMPOL, PTGES3, RAD50, RPA1, SPATA22, SPRTN, SYCP1, TEP1, TERF1, TERF2, TK1, VCP, WRAP53, WRN, WRNIP1, XRCC5, ZBTB1

Identifier: GO:0071897
Synonyms: DNA anabolism; DNA biosynthesis; DNA formation; DNA synthesis
Parent terms: is a DNA metabolic process; is a nucleic acid biosynthetic process
Child terms with annotated genes: DNA synthesis involved in DNA repair (12); RNA-templated DNA biosynthetic process (159); DNA synthesis involved in DNA replication (22)
